Organism: Drosophila melanogaster
Source: FlyEnrichr library GO Biological Process GeneRIF Predicted zscore
Set type: genes predicted for the term from their co-expression with genes already linked to it

Genes (130):
sinu, Gr64a, Cirl, bou, N, rst, Tollo, tara, sdk, GILT1, mth, mid, gukh, ds, Inx2, vari, TBPH, Nrx-IV, sano, tkv, hh, Wnt5, Gfat1, trn, ed,
stan, B-H2, uif, salm, ogre, 18w, robo2, shg, Sp1, mew, sca, noc, jing, alpha-Man-IIa, mav, esn, E(spl)m8-HLH, zip, dally, crb, dpp, bab2, ihog, pk, H15,
fng, ft, Hsp27, Inx3, B-H1, rn, qsm, dac, br, pyd, vg, numb, hth, kkv, drl, PlexB, CtBP, grn, hid, knk, nub, nkd, elB, PKD, sli,
so, Egfr, tnc, Antp, ab, Toll-7, lbl, CBP, fw, psq, ato, Act5C, sas, klar, Fas3, magu, exd, eyg, dlp, rols, Ser, Dad, Doc2, salr, gbb,
Cad99C, Dll, wg, ss, drm, mirr, Psi, Ance, bowl, Gli, Lrt, shf, Cad96Ca, Nrg, Sema2b, emc, Poxn, TfAP-2, grh, heph, Dlish, fz2, ci, ec, fj,
ara, wnd, hbs, fz, en

Gene set: limb development (GO:0060173)
